# abnormal heart apex morphology

Organism: Mus musculus
Source: Mouse Genome Informatics, Mammalian Phenotype annotations of single-gene genotypes

any structural anomaly of the lowest superficial part of the heart, normally directed downward, forward, and to the left, and overlapped by the left lung and pleura; the heart apex is formed by the inferolateral part of the left ventricle and responsible for regulating ventricle contraction

Genes whose perturbation gives this phenotype (7):
- Nodal (nodal growth differentiation factor): Nodal<tm2Rob>/Nodal<tm2Rob> PMID:12091315
- Wt1 (WT1 transcription factor): Wt1<tm1Jae>/Wt1<tm1Jae> PMID:8395349; Wt1<tm1Mlh>/Wt1<tm1Mlh> PMID:18040647
- Tcf21 (transcription factor 21): Tcf21<tm2Eno>/Tcf21<tm2Eno> PMID:22573622
- Nkx2-5 (NK2 homeobox 5): Nkx2-5<tm2.1Mwc>/Nkx2-5<+> PMID:28352650; Nkx2-5<tm3.1Mwc>/Nkx2-5<+> PMID:28352650
- Matr3 (matrin 3): Matr3<Gt(RRR075)Byg>/Matr3<+> PMID:25574029
- Myh10 (myosin, heavy polypeptide 10, non-muscle): Myh10<ehc>/Myh10<ehc> PMID:29084269
- Dsp (desmoplakin): Dsp<rul>/Dsp<rul> PMID:25659760

Identifier: MP:0012515
Synonyms: abnormal apex cordis morphology; abnormal cardiac apex morphology
Parent terms: is a abnormal heart morphology
